Transcription factor: ZNF81 (zinc finger protein 81)
Species: Homo sapiens
Database: ChEA3 tissue library, adipose
Content: genes co-expressed with the factor in samples of this tissue

Co-expressed genes (300):
ERCC6L2 OTULIN CPLANE1 ZBED6 KDM5A CEP350 ZNF484 SPG11 BIRC6 INVS MTAP KIAA0586 TOGARAM1 BDP1 TMPPE TRPM7 MED13 DNAJC16 KIAA0825 PUS7L DMXL1 NF1 DIP2B SETX RLIM
PRDM5 KLHL11 UTP20 N4BP2 GPATCH2L ALMS1 ZNF708 TASOR2 TOR1AIP2 GIGYF2 SRFBP1 ZNF407 NPAT MFAP3 POFUT3 HELZ HECTD1 ZNF587B MDN1 ZDBF2 ZNF623 MCPH1 BTBD7 ATAD2B MPHOSPH9
WDFY3 TET1 ZNF283 ZNF808 ZNF543 SBNO1 ZNF782 CLOCK ZNF644 TTC21B ATM ZNF236 DHX8 EXOC8 DOCK7 ZNF141 ZNF772 REV3L APLF GAPVD1 CDK12 AFF4 ZNF555 USP45 NBEAL1
SYDE2 REST RANBP2 DNAJC13 VPS13B ICE1 ZC3H12C RAD51B ZNF805 PDE12 PTPRG ZNF417 SRD5A1 HEATR1 VPS13A FNDC3B TEX10 QSER1 B3GALNT2 ZMYM4 BORCS5 MCM9 TMED8 BNC2 SPICE1
ZFYVE26 CYP20A1 DST TCF20 ARFGEF2 DDHD1 CHD9 TRIP12 FAM151B PCDHGB8P ANKRD26 PCDHGA8 ASH1L TRIP11 ZNF773 MIB1 ZRANB3 MTPAP RIF1 TRAF6 ANKRD17 USF3 PPIP5K2 TUT4 ZNF264
UBR5 SLC60A2 CAMSAP2 USP9X RBM12 AVL9 PHACTR2 BRWD1 USP34 SMCR8 TP53BP1 ZNF292 ALG11 ZNF737 MLH3 TGS1 ZNF714 TAF2 PCNX1 PHF20L1 CHD6 ZNF451 TCP11L1 ZNF699 MIA3
APC ZKSCAN5 USP46 ZNF106 RBM12B ZC3HAV1L DYNC2H1 ZNF776 KIF1B ABCA1 HOOK3 ZNF250 RAPGEF6 PPP2R3A ARHGAP5 ZBTB24 PHF3 RANBP17 ZNF586 BLTP3B ZNF780B DNM1P47 FNDC3A CCDC7 PRKCE
RP11-9J18.1 CCNT1 ZBTB38 ZNF480 THAP6 SHPRH MTR ANAPC1 CBX5 ZZZ3 ZNF91 DNAH14 VPS13D TUT7 KIDINS220 USP38 QTRT2 NRDE2 UBE3D DLEU1 CLASP1 TMEM33 ZNF486 TNKS MSH6
IL1RAP CCDC169 ZNF442 DENND4C ZNF124 NOTCH2NLA VTI1A VPS13C NAA25 USP32 ZNF225 RLF AC096949.1 EPG5 RALGAPA1P1 MBD5 NBPF2P HERC1 FAT4 VIRMA XRN1 ZNF587 ZNF800 CCDC171 UGGT2
MRPS30 RP11-454F8.2 NIN OSBPL10 GALK2 CDK6 FAT1 CHP2 HSPD1P11 ZNF286A NUFIP2 CFL1P1 SLC30A4 JMY ALS2 ZNF619 FANCM ZNF549 ZNF611 KMT2C DDX18P1 DIS3 ADAM17 WASHC4 FRS2
ZNF280C AMOTL1 USP37 ATG2B PPM1D ZNF626 ASXL2 BRAF ARFGEF1 LIN54 CNOT1 SLC25A53 ANKRD50 LCORL RIMKLBP2 AP4E1 UBE3A TULP4 SLC22A25 ZSCAN25 SCLT1 ZNF460 SBF2 POLR3A TATDN2P2
XPO4 ITPR2 LONP2 SMG1 UBR1 LRRC58 NUP155 RP11-274B21.1 PIK3C2A MYO5A RP1-76C18.1 CHML DZIP3 SFXN5 TSEN2 MED13L ERCC6 FBXL4 WRN SKIC3 LIG3 RALGAPA1 PCNX4 EFCAB5 RP11-288K12.1
